Organism: Mus musculus
Source: Enrichr library ENCODE TF ChIP-seq 2015
Set type: target genes near binding peaks of a transcription factor in ChIP experiments
Resource: http://genome.ucsc.edu/ENCODE/downloads.html

Genes (1998):
0610030E20Rik 1110065P20Rik 1300002E11Rik 1500015A07Rik 1700012D01Rik 1700030J22Rik 1700066M21Rik 1700113A16Rik 1810012K16Rik 1810014B01Rik 1810021B22Rik 1810055G02Rik 2010109A12Rik 2210016L21Rik 2310011J03Rik 2310022A10Rik 2310034G01Rik 2510002D24Rik 2510039O18Rik 2610035D17Rik 2610306M01Rik 2810001G20Rik 2810021J22Rik 2810408I11Rik 3110040N11Rik
3110045C21Rik 4732416N19Rik 4833419F23Rik 4930404I05Rik 4930412C18Rik 4930413G21Rik 4930429B21Rik 4930453N24Rik 4930515G01Rik 4930579G24Rik 4930579K19Rik 4930599N23Rik 4933421O10Rik 5031434O11Rik 5730455P16Rik 5730522E02Rik 5830454E08Rik 6230400D17Rik 6330549D23Rik 9230116N13Rik 9430038I01Rik 9530052E02Rik A230056J06Rik A230056P14Rik A730017L22Rik
A930015D03Rik AA388235 AA543186 Aamdc Aar2 Aatf Abca1 Abcb6 Abcb7 Abcg1 Abhd13 Abhd2 Abhd8 Ablim2 Abraxas2 Abtb1 Abtb2 Acaa1a Acaa2 Acad9 Acadl Acads Acadvl Aco1 Acot2
Acp2 Acss2 Actr10 Actr1b Actr5 Actr6 Acyp1 Adam8 Adamts1 Adarb1 Adck2 Adck5 Adipor1 Adnp2 Adra2b Afmid Agk Ahcyl1 Ahdc1 AI413582 AI462493 AI846148 Aifm1 Aimp2 Ak3
Akap7 Akip1 Akr7a5 Akt2 Alad Alg11 Alg6 Alox5 Alox5ap Amacr Amdhd2 Ammecr1 Amn1 Anapc1 Ankib1 Ankle1 Ankrd12 Ankrd27 Ankrd46 Anks1 Ankzf1 Ano10 Ano6 Ap2s1 Ap3m2
Ap5s1 Apeh Apex2 Apmap App Araf Arcn1 Arf3 Arfgap1 Arfgap2 Arfrp1 Arhgap11a Arhgap24 Arhgap27os3 Arhgap4 Arl13b Arl14ep Arl2bp Armc1 Armc10 Armc7 Dok1 Asb17os Asb6 Ascc3
Asf1b Asns Asnsd1 Aspscr1 Asrgl1 Ass1 Atad3a Atad5 Atat1 Atf6 Atf7ip Atg101 Atg12 Atg16l1 Atg2b Atg7 Atic Atox1 Atp13a2 Atp1b3 Atp23 Atp2a3 Atp5f1e Atp5mj Atp6ap1
Atp6v0d1 Atp6v0e Atp6v1a Atp6v1c1 Atp6v1e1 Atp6v1h Atxn10 Atxn1l AU022252 Aven Avpi1 AW046200 Azi2 B130034C11Rik Bach1 Bahcc1 Baiap2 Bambi Banf1 Bax Baz1a Baz2b BC005561 BC016423 BC017158
BC026585 BC029722 BC031181 BC048403 BC051142 BC052040 BC053749 Bcap31 Bcas2 Bcdin3d Bcl2l12 Bcl2l13 Bcl6 Bdp1 Becn1 Bfar Bid Bin3 Bloc1s3 Bltp1 Bltp2 Bltp3b Bms1 Bnip3 Bnip3l
Bod1l Bola3 Bpnt1 Bpnt2 Brap Brat1 Brca2 Brd1 Brd2 Brd9 Brip1 Brme1 Brms1l Btf3l4 Btrc Bub3 Bud13 C030016D13Rik C2cd2l C330018D20Rik C78339 Cabyr Cadm1 Calcrl Calu
Camk1 Camkmt Capns1 Capza2 Carf Carnmt1 Casp8 Cbx1 Cbx4 Cbx8 Cby1 Ccar2 Ccdc117 Ccdc124 Ccdc137 Ccdc158 Ccdc167 Ccdc174 Ccdc22 Ccdc71 Ccdc85b Ccdc90b Ccdc92 Ccdc93 Ccnc
Ccng2 Ccnh Ccni Ccno Ccp110 Ccser2 Cct5 Cd274 Cd37 Cd79b Cd9 Cdc123 Cdc14a Cdc25a Cdc25c Cdc37 Cdc6 Cdca4 Cdk10 Cdk19 Cdk5rap1 Cdk5rap3 Cdk6 Cdk9 Cdkn2aip
Cebpz Cenatac Cenpa Cenph Cenpm Cenpo Cenpp Cenpq Cenpt Cenpw Cep131 Cep15 Cep152 Cep44 Cep57 Cep72 Cers2 Cetn2 Cetn4 Cfap298 Cfap68 Cfdp1 Cgrrf1 Chac2 Chchd1
Chchd4 Chd2 Chd4 Chd9 Chek1 Chlsn Chmp1b Chmp1b2 Chn2 Chpt1 Chst12 Chsy1 Chuk Cib1 Cic Cklf Cks1b Clasrp Clcn7 Cldn13 Cldn34c1 Clic4 Cln8 Clpb Cluh
Cmtm6 Cndp2 Cnih1 Cnih4 Cnksr3 Cnnm3 Cnot1 Cnot11 Cnot3 Cnot4 Cnot6 Cnpy2 Coa3 Cog6 Coil Commd2 Commd3 Commd5 Commd6 Commd8 Comtd1 Copg2 Cops9 Coq10b Coro1c
Coro7 Cox10 Cox11 Cox17 Cox18 Cox19 Cox4i1 Cox6b1 Coxfa4 Cpap Cpm Cpsf6 Cptp Crcp Crebzf Cryl1 Cs Cse1l Csk Csnk1g3 Csrp2 Cst3 Ctbp1 Ctbs Ctdspl2
Ctr9 Ctsl Cul5 Cwc25 Cwh43 Cxxc1 Cyb5d2 Cyp4f13 Cyren Cyth2 Cyth3 Czib D030056L22Rik D16Ertd472e D3Ertd751e Dancr Dapk3 Daxx Dbndd2 Dbr1 Dcaf1 Dcaf5 Dcakd Dclre1b Dcps
Dctpp1 Dcun1d5 Ddhd2 Ddx10 Ddx19a Ddx23 Ddx28 Ddx46 Ddx47 Ddx49 Ddx52 Ddx56 Dennd10 Dennd1c Dera Derl1 Det1 Dffb Dgat2 Dgkz Dhrs4 Dhx16 Dhx30 Dhx33 Dis3
Dis3l2 Dleu2 Dlgap5 Dlst Dnaaf5 Dnah1 Dnai4 Dnaja2 Dnaja3 Dnajb6 Dnajc11 Dnajc17 Dnajc18 Dnajc19 Dnajc2 Dnajc25 Dnajc30 Dnajc8 Dnlz Dnm1 Dnpep Dock10 Dock2 Dok3 Donson
Dop1a Dph3 Dph6 Dpm3 Dpp8 Dpp9 Dstyk Dtd2 Dtx1 Dus1l Dus2 Dut Dvl2 Dym Dync2i1 Dzip3 E2f6 E2f7 E2f8 Eapp Ebag9 Ebpl Ecd Ech1 Ect2
Edc3 Eef1akmt2 Eef1e1 Eef2kmt Eeig1 Eeig2 Efcab11 Efhd2 Efr3a Eftud2 Eid1 Eid2b Eif1b Eif2ak2 Eif2ak4 Eif2b1 Eif2b5 Eif2d Eif2s3x Eif3c Eif3g Eif3h Eif3i Eif3j1 Eif3m
Eif4a2 Eif4enif1 Eif4g1 Eipr1 Elac1 Elac2 Elmo3 Elmod2 Elovl7 Emc3 Emc4 Emc7 Emc9 Emd Endog Ensa Entpd4 Entpd6 Entr1 Epha2 Epor Eprs1 Eps15l1 Erap1 Ercc8
Erh Erlec1 Ern1 Ero1b Errfi1 Esco2 Espl1 Etfb Ets1 Etv5 Exo1 Exoc6 Exosc1 Exosc2 Exosc3 Exosc5 Exosc6 Ext1 Ext2 Ezh1 Ezr F420014N23Rik Faap24 Fads2 Faf2
Fam114a2 Fam151b Fam174a Fam187b Fam219b Fam220a Fam234b Fam50a Fam53b Fam89b Fan1 Fance Fancg Farsa Farsb Fasn Fastk Fbf1 Fbl Fbrsl1 Fbxl12os Fbxl20 Fbxo10 Fbxo22 Fbxo28
Fbxo31 Fbxo42 Fbxo44 Fbxo46 Fbxw17 Fbxw4 Fcho1 Fcrla Fen1 Fermt3 Fgfrl1 Fhdc1 Fhip1b Fhl3 Fhl4 Fignl1 Fip1l1 Fitm2 Fkbp4 Fkbp7 Fli1 Flii Fmnl1 Fn3k Fos
Fosl2 Foxk2 Foxred1 Foxred2 Fra10ac1 Frmd6 Frs2 Ftl1 Fuca2 Fyco1 Fyttd1 Fzd5 Fzd7 G0s2 Gabarapl2 Galnt4 Ganab Gbe1 Gca Gcfc2 Gem Gemin7 Gfi1b Gfod2 Gga2
Ggct Ggcx Ggnbp2 Ggps1 Gimap1 Gimap5 Gins2 Gins3 Gipc1 Gjb2 Glb1 Glrx Glrx3 Gm10052 Gm10778 Gm12191 Gm12669 Gm15772 Gm15787 Gm16677 Gm16793 Gm4532 Gm4925 Gm5475 Gm5643
Gm7367 Gmip Gmppb Gmps Gnb1 Gnl3 Gnl3l Gnmt Gorasp1 Gosr1 Gpatch3 Gpc5 Gpr137 Gpr146 Gprasp3 Gprin3 Gpsm1 Gramd2b Grhpr Gsdmd Gse1 Gstcd Gstk1 Gstp1 Gtf2a1
Gtf2a2 Gtf2e2 Gtf2f2 Gtf3c1 Gtf3c6 Gtpbp1 Guf1 Gypa H2-Aa H2-K2 H2-Q10 H2-Q6 H2-Q8 H2-T10 H2-T22 H2-T23 H2ac10 H2ac11 H2ac18 H2ac21 H2ac7 H2bc13 H2bc26 H2bc8 H3c10
H3c4 Haao Hacd2 Hace1 Haspin Haus3 Haus5 Haus6 Hbb-b1 Hbb-b2 Hbb-bs Hbq1b Hbs1l Hccs Hcfc1r1 Hdac2 Hddc2 Hddc3 Hdgf Hdhd2 Heatr3 Hemk1 Hemk2 Henmt1 Herc6
Hexim2 Hgh1 Hhex Hinfp Hint1 Hk2 Hmbs Hmces Hmgcl Hmgn1 Hmox1 Hnrnpa0 Hnrnpa1 Hnrnph2 Hpf1 Hps1 Hps5 Hs1bp3 Hs3st3b1 Hsbp1 Hsd17b10 Hsd17b12 Hsd17b8 Hsp90b1 Hspbap1
Hspbp1 Htatsf1 Hus1 Hyi Hykk Iah1 Iars1 Icosl Idh1 Idh3a Idnk Ier3 Ier3ip1 Ier5l Ifi30 Ifitm3 Ifngr2 Ift52 Ift54 Igf2r Ighmbp2 Igsf3 Igsf6 Ikzf3 Il10rb
Il4i1b Il4ra Ilf2 Immp1l Immt Imp4 Impdh2 Inca1 Inhca Ino80dos Insig1 Ipo11 Ipo5 Ipo7 Iqcb1 Iqcc Iqck Irak3 Irf2bp1 Irf3 Irf4 Irf6 Iscu Isg20 Isyna1
Itpr3 Itpripl1 Itpripl2 Itsn1 Ivd Izumo4 Jmjd1c Jmjd8 Jup Kansl3 Kat2a Kat2b Kat6a Kat8 Kbtbd6 Kcnc3 Kcnj2 Kcnk9 Kcnq1ot1 Kctd10 Kctd11 Kctd18 Kctd5 Kctd6 Kdelr1
Kdelr2 Kdm1a Kdm2a Kel Kidins220 Kif18a Kif18b Mpp1 Kif24 Kit Klc1 Klf16 Klf5 Klhdc2 Klhl12 Klhl18 Klhl26 Klhl36 Kmt2a Kpna1 Krabd3 Kras Krtcap2 Kyat3 Lamp2
Lamtor2 Lasp1 Lats1 Lats2 Ldha Leo1 Letm1 Lgals9 Lgmn Lima1 Lin37 Lin54 Lipa Lipt2 Lix1l Llgl2 Lmbrd2 Lmf1 Lmtk2 Lonrf3 Lpp Lrch3 Lrig3 Lrp10 Lrp6
Lrpap1 Lrrc20 Lrrc47 Lrrc61 Lrrc8c Lsg1 Lsm12 Lsm14b Lsm2 Lsm3 Ltf Ltv1 Ly9 Lypla1 Lyset Macrod2 Mafb Mafg Magoh Magohb Malsu1 Man1a2 Man2b1 Man2b2 Map2k4
Map3k14 Map4k2 Mapk1 Mapk1ip1 Mapk1ip1l Mapk8 Mapk8ip2 Mapk9 MARC2 Marchf2 Marchf5 Marchf6 Marchf8 Marveld1 Mboat2 Mbtps1 Mcat Mcm6 Mcm7 Mcoln1 Mcrs1 Mctp1 Mcu Mcub Meak7
Mecr Med12 Med20 Med26 Med4 Meis1 Mettl16 Mettl21a Mettl22 Mettl25 Mettl25b Mettl5 Mfap1a Mfap1b Mfap3 Mff Mfsd12 Mfsd2a Mgat5 Mgll Mgst1 Mgst3 Mib1 Micu2 Mideas
Midn Mien1 Mif4gd Mims1 Mims2 Mir132 Mir150 Mir484 Mir503hg Mir5100 Mir5133 Mir5135 Miso1 Mkln1 Mknk1 Mkrn1 Mkrn2 Mks1 Mlst8 Mlx Mlycd Mocos Mphosph10 Mphosph6 Mplkip
Mpv17 Mpzl1 Mrpl10 Mrpl13 Mrpl15 Mrpl2 Mrpl20 Mrpl21 Mrpl30 Mrpl32 Mrpl39 Mrpl42 Mrpl46 Mrpl50 Mrpl51 Mrpl55 Mrpl9 Mrps10 Mrps11 Mrps12 Mrps14 Mrps15 Mrps2 Mrps24 Mrps25
Mrs2 Msh2 Msmo1 Mtbp Mtf1 Mtfmt Mtfr1l Mthfd1 Mtln Mtmr2 Mtmr6 Mto1 Mtss1 Mturn Mtx2 Mtx3 Mxd3 Mybl2 Mydgf Myl12b Myl6 Myl6b Myo1e Mzt2 N4bp2
N4bp2l1 Naa20 Naa30 Naa38 Naa40 Naa50 Naaa Nabp2 Nacc1 Nae1 Naglu Nanos1 Nans Nars2 Nat10 Natd1 Naxe Nbn Ncapd3 Ncapg2 Ncbp3 Nceh1 Ncf1 Ncf4 Ncoa5
Ndor1 Ndrg3 Ndufa1 Ndufa10 Ndufa11 Ndufa3 Ndufa8 Ndufa9 Ndufaf1 Ndufb6 Ndufc1 Ndufs6 Necap1 Nek11 Nek8 Nemp1 Nemp2 Nfatc2ip Nfil3 Nfkbid Nfkbie Nfxl1 Nherf1 Nhlrc1 Nhlrc3
Nin Nipa2 Nipsnap3b Nisch Nit2 Nkapl Nle1 Nlk Nmd3 Nmnat1 Noc4l Nod1 Nol11 Arc Nol9 Nomo1 Nop10 Nop16 Nop53 Nop58 Nopchap1 Nos1ap Notch1 Notch2 Nr2c2
Tec Nrarp Nrbf2 Nrip1 Nsf Nsmce3 Nsun4 Nt5c Nt5c3b Nt5m Ntpcr Nuak2 Nucb2 Nudt14 Nudt16 Nudt16l1 Nudt19 Nup155 Nup214 Nup62 Nup88 Nup98 Nusap1 Nxt1 Ociad1
Oip5os1 Opa1 Opn3 Orai3 Orc5 Ormdl3 Osbpl11 Osbpl2 Osbpl9 Osgin1 Otulinl Ovca2 Oxa1l Oxld1 Oxr1 Oxsr1 Pa2g4 Pacs1 Padi4 Paip1 Paip2 Paip2b Pak1ip1 Pak2 Papolg
Pag1 Paqr4 Parg Parl Parp1 Parp2 Pask Patl1 Pbx4 Pcbd2 Pcgf1 Pcmtd2 Pcnx4 Pdcd11 Pde3b Pde6d Pde7a Pdha1 Pdia6 Pdk2 Pdk3 Pdlim7 Pdss1 Pdxk Pdzd11
Peak1 Pear1 Pef1 Per3 Pes1 Pex11g Pex14 Pex19 Pfdn2 Pfdn5 Pfkp Pgap6 Pgghg Pgrmc1 Phax Phf14 Phospho2 Phrf1 Phtf1os Pias4 Pigl Pigo Pigq Pigu Pik3c2a
Pik3c3 Pik3cd Pim2 Pin1 Pinx1 Pip5k1a Pitpna Pitrm1 Pak1 Plaat3 Plbd2 Plcb1 Plcg1 Plcg2 Pld4 Plekha1 Plekha3 Plekhb2 Plekhg2 Plekhm1 Plekhm2 Plekho2 Plgrkt Plk2 Plpp1
Plpp5 Plpp6 Plrg1 Plxdc1 Pmaip1 Pmpca Pmpcb Pnpla8 Pnpt1 Pofut4 Pold1 Poln Polr1b Rpa2 Polr1f Polr1has Polr2c Polr2d Polr2f Polr2g Polr2j Polr2l Polr3b Polr3c Polr3e Polr3h
Polrmt Pop4 Ppa1 Ppa2 Ppdpf Ppfibp1 Ppfibp2 Ppie Ppm1l Ppme1 Ppp1r12b Ppp1r13b Ppp1r16a Ppp1r7 Ppp2cb Ppp3cb Ppp4r2 Ppp4r3b Ppp6r3 Prdm15 Prdm2 Prdx4 Prdx6 Preb Prelid3b
Prepl Prim1 Prkaca Prkn Prkra Prmt2 Prmt2ip Prmt3 Prokr1 Prpf18 Prpf19 Prpf3 Prr13 Prr14l Prrc2b Prxl2a Psma3 Psma6 Psma7 Psmb1 Psmb6 Psmc4 Psmc5 Psmd11 Psmd12
Psmd13 Psmd7 Psme1 Psmf1 Psmg1 Ptdss2 Ptk2 Ptk2b Ptma Ptpn18 Ptpra Ptprcap Pts Pxmp2 Pxylp1 Pym1 Qki Qpctl Qtrt1 R3hcc1 R3hdm1 R3hdm4 Rab10os Rab18 Rab22a
Rab23 Rab26os Rab28 Rab30 Rab32 Rab3gap1 Rab4b Rab5c Rabep1 Rabl6 Racgap1 Rad18 Rad50 Rad9b Rae1 Ralb Ralgapa1 Ralgps1 Ramacl Ranbp6 Rapgef1 Rapgefl1 Rasa2 Rasa3 Rasal1
Rasal3 Rasd1 Rassf3 Rassf5 Rbak Rbm12b2 Rbm19 Rbm34 Rbm3os Rcan3 Rcc1l Rce1 Pan2 Rdm1 Reep4 Rev1 Rfk Rflnb Rftn1 Rfxap Rgs10 Rhd Ric8a Rilpl2 Ring1
Rmi2 Rmnd5b Rnd3 Rnf121 Rnf122 Rnf123 Rnf135 Rnf144a Rnf181 Rnf20 Rnf214 Rnf216 Rnf31 Rnf6 Rnf7 Rnmt Rnps1 Rp2 Rpap1 Rpe Rpgrip1l Rpl10 Rpl11 Rpl12 Rpl15
Rpl30 Rpl32 Rpl35a Rpl36 Rpl37a Rpl39 Rpl5 Rplp2 Rpp14 Rpp21 Rpp25l Rps15a Rps17 Rps18 Rps19bp1 Rps20 Rps21 Rps27 Rps27rt Rps3 Rps6kb2 Rpusd3 Rrp36 Rrs1 Rsrc1
Rsu1 Rtcb Rtraf Rufy2 Rundc1 S100a8 Samd10 Samd14 Samsn1 Samtor Sap18 Sap30 Sar1a Sar1b Saraf Sart3 Sat1 Sbno1 Sbno2 Sc5d Scaf11 Scai Scamp2 Scfd2 Sclt1
Scrib Sdf2 Sdhc Sdr39u1 Sec13 Sec63 Sel1l Selenoi Selenoo Sem1 Sema3g Sema7a Senp1 Senp3 Senp5 Sepsecs Sergef Setd6 Setmar Sf3a1 Sf3b3 Sf3b5 Sgpl1 Sgsh Sgsm3
Sh2b1 Sh3bp1 Sh3tc2 Shprh Sigmar1 Simc1 Sin3b Sirt3 Sirt4 Six1 Skap2 Skic2 Skic8 Slain1 Slc10a7 Slc16a6 Rfc1 Dda1 Slc22a23 Slc25a12 Slc25a17 Slc25a27 Slc25a29 Slc25a4 Slc25a42
Slc25a44 Slc26a11 Slc27a4 Slc29a2 Slc29a3 Slc2a4 Slc30a1 Slc30a7 Slc33a2 Slc35a5 Slc35c1 Slc35e3 Slc35f6 Slc35h1 Slc36a1 Slc37a3 Slc38a1 Slc41a1 Slc43a1 Slc46a3 Slc49a4 Slc4a1ap Slc67a2 Slc68a1 Slc6a20a
Slc7a5 Slc7a6os Slx4ip Smad1 Smad6 Smarcad1 Smc2os Smc4 Smchd1 Smcr8 Smg7 Smg8 Smim8 Sms Smtn Smyd3 Snai1 Snap23 Snap47 Snapc2 Snapc3 Snd1 Snhg12 Snhg20 Snhg6
Snhg7 Snip1 Snrnp27 Snrnp48 Snrpb Snrpb2 Snrpd3 Snrpe Sntb2 Snu13 Snw1 Snx14 Snx15 Snx2 Snx22 Snx27 Snx30 Snx32 Acat2 Socs1 Sord Sos2 Sox8 Sp1 Spata13
Spata6 Spc24 Spi1 Spib Spns2 Spns3 Sppl2b Spr Spry1 Spsb1 Sptlc1 Sptlc2 Sra1 Srebf1 Srprb Ssbp3 Ssr2 Ssr3 St13 St6galnac3 Stam2 Stard4 Stard7 Stat2 Stau1
Stimate Stk26 Stk35 Stk38l Stoml1 Stoml2 Stpg2 Strip2 Stx12 Stx17 Stx2 Stx7 Stxbp2 Styx Sugct Sumf2 Sumo1 Sumo2 Sumo3 Suv39h1 Swi5 Sympk Syncrip Syne1 Syne3
Syngr4 Synj1 Synrg Sys1 Syt14 Taco1 Tada1 Taf15 Taf1d Taf3 Taf7 Taf8 Tal1 Tamalin Tamm41 Tango2 Tap2 Tapbp Tapt1 Tarbp1 Tars3 Tasp1 Tbc1d12 Tbc1d17 Tbc1d20
Tbc1d22b Tbc1d32 Tbl2 Tbl3 Tceanc Tcf12 Tcf19 Tcf3 Tdrd3 Tecpr2 Tefm Telo2 Tent4a Terc Terf1 Tes Tex10 Tex2 Tex22 Tex261 Tfe3 Tfeb Tfip11 Tfpt Tgfbi
Tgm2 Thada Thap11 Thbs1 Them4 Themis2 Thoc3 Thoc5 Thop1 Thumpd1 Thumpd2 Thyn1 Tifa Tigar Tigd3 Timm10b Timm22 Timm23 Timm44 Timm50 Timp2 Tlcd1 Tle3 Tm2d1 Tma7
Tmbim4 Tmc6 Tmed4 Tmem106b Tmem109 Tmem120b Tmem128 Tmem150a Tmem161a Tmem167 Tmem167b Tmem168 Tmem18 Tmem184c Tmem191 Tmem192 Tmem220 Tmem240 Tmem243 Tmem256 Tmem260 Tmem39b Tmem42 Tmem63a Tmem68
Tmem87b Tmem94 Tmppe Tmt1a Tnf Tnfaip3 Tnfrsf12a Tnfrsf13c Tnfrsf21 Tnip2 Tnk2 Tnks Toe1 Tomm20 Tomm22 Tomm7 Tor1a Tor1b Tpd52 Tpd52l2 Tpm4 Tprg1l Tradd Traf6 Trap1
Trappc11 Trappc13 Trem1 Trib2 Trim11 Trim24 Trim58 Trim68 Trit1 Trmt5 Trnau1ap Trp53 Trp53bp2 Trp53rkb Trpc4ap Trpm2 Trrap Tsc2 Tsen15 Tsfm Tsn Tsnax Tspan14 Tspan4 Tsr1
Tsr3 Tstd2 Ttc1 Ttc17 Ttc21a Ttc28 Ttc3 Ttc9c Ttf1 Ttll1 Ttll12 Ttll4 Ttpal Tube1 Tubgcp2 Tubgcp3 Tubgcp6 Tusc2 Txndc17 Tyw3 Uap1l1 Uba2 Ube2f Ube2g2 Ube2i
Ube2j2 Ube2l3 Ube2o Ube2v1 Ube2v2 Ube2z Ube4b Ubqln1 Ubqln2 Ubr3 Ubxn2b Ubxn6 Ubxn7 Uchl5 Uck1 Uggt1 Uhrf1 Ulk1 Umps Unc93b1 Uqcc5 Uqcrb Uqcrh Uqcrq Usp16
Usp21 Usp46 Usp53 Usp9x Utp25 Utp6 Uvrag Vac14 Vamp2 Vapb Vars2 Vaultrc5 Vcl Vcpkmt Vdac2 Vgll4 Virma Vopp1 Vpreb3 Vps11 Vps13a Vps25 Vps33a Vps36 Vps37c
Vps41 Vps4a Blm Vps53 Vps54 Vps72 Vps9d1 Vsir Vta1 Wapl Was Wbp11 Wbp2 Wdfy3 Wdr25 Wdr41 Wdr43 Wdr53 Wdr62 Wdr7 Wdr89 Wdr90 Wdtc1 Wrap53 Wrap73
Wrn Wrnip1 Wsb1 Wwc2 Wwox Xab2 Xk Xpo1 Xpo4 Xpo6 Xrcc2 Xtbd1 Yae1d1 Ydjc Yeats2 Yipf4 Yipf5 Ypel5 Ythdf1 Zbed3 Zbtb16 Zbtb17 Zbtb22 Zbtb43 Zbtb49
Zc3h10 Zc3h15 Zc3h8 Zcchc4 Zdhhc20 Zdhhc6 Zdhhc7 Zfand1 Zfand2a Zfand2b Zfand4 Zfp142 Zfp146 Zfp169 Zfp219 Zfp235 Zfp263 Zfp266 Zfp276 Zfp292 Zfp322a Zfp326 Zfp329 Zfp35 Zfp367
Zfp369 Zfp382 Zfp383 Zfp39 Zfp40 Zfp426 Zfp445 Zfp511 Zfp512b Zfp513 Zfp568 Zfp58 Zfp64 Zfp647 Zfp692 Zfp709 Zfp712 Zfp746 Zfp786 Zfp790 Zfp866 Zfp867 Zfp873 Zfp90 Zfp94
Zfp956 Zfp958 Zfr Zfyve1 Zfyve16 Zfyve26 Zkscan14 Zkscan6 Zkscan8 Zmat2 Zmym1 Zmynd8 Znhit3 Znhit6 Sp2 Zscan22 Zscan26 Zswim8 Zswim9 Zwilch Zwint Zyg11b

Set: POLR2A bone marrow mm9
